Rel (Rel proto-oncogene, NFKB subunit)
Mus musculus, RegNetwork

Targets (499):
0610009L18Rik, 1700096J18Rik, 2610316D01Rik, 2700069I18Rik, 2900005J15Rik, 4831426I19Rik, 4930428O21Rik, 4930483J18Rik, 4930523C07Rik, 4933433G15Rik, 5430421N21Rik, 5430428K19Rik, Aamdc, Acan, Actb, Actn3, Adamts4, Adamtsl4, Ager, Ahctf1, AI314976, Akt1s1, Alg6, Ankrd1, Ap4b1,
Ap5b1, Apbb2, Appl1, Arap1, Arf3, Arhgap33os, Arl6ip1, Arl6ip5, Asic4, Atf6b, Atg16l2, Axl, B130024G19Rik, Bcl3, Bcl6b, Bdnf, Bhlhe22, Bicc1, Braf, Btbd1, C78339, Cadm1, Camta1, Caskin2, Cbll1,
Ccdc107, Ccl17, Ccl2, Cd72, Cd74, Cdh22, Chd4, Chst8, Cntnap1, Col11a2, Col15a1, Cpeb1, Creb1, Csf3, Cul3, Cxcl1, Cxcl11, Cxcl3, Cxcl5, Cysrt1, Dazap2, Dclk1, Ddost, Ddr1, Dennd4a,
Dhdds, Dkk2, Dlg3, Dll1, Dmtn, Dnmt3l, Dpf1, Drc5, Dsg2, Dynlt4, Ebf2, Eftud2, Ehd1, Elavl2, Elp5, Eml2, Eno3, Epb41, Eps15, Ermard, Ezh2, Fbln7, Fbrs, Fbxo2, Fchsd1,
Fkbp9, Fkbpl, Foxe3, Foxk1, Foxk2, Foxo1, Fxyd2, Gad2, Gm12992, Gm15417, Gmppa, Gng4, Gnl3, Golga7b, Gpm6a, Gpr31b, Gpr37l1, Grina, Grm3, Grm8, Gt(ROSA)26Sor, Gtpbp1, H2-DMb2, H2-Eb1, Hcst,
Hes1, Hivep1, Hivep2, Hnf1a, Hnrnpf, Hoxd8, Hsd3b7, Htr1d, Icam1, Ifrd2, Igf1r, Igf2, Igf2bp1, Igsf1, Ikzf4, Il10, Il12a, Il12b, Il1a, Il2, Il4i1b, Il6, Il7, Immp2l, Inip,
Ints6, Irf4, Irf5, Irs1, Jak1, Jarid2, Kansl1l, Kcnt2, Kmt2a, Kremen2, Krt85, Krtap13-1, Ky, Lad1, Lbp, Lime1, LOC434825, Lpo, Lpxn, Mad2l2, Magi1, Map1a, Map3k8, Mars2, Mcam,
Mettl14, Mien1, Mir100, Mir100hg, Mir1192, Mir125b-1, Mir133c, Mir154, Mir17, Mir17hg, Mir18, Mir183, Mir1904, Mir1905, Mir1954, Mir195a, Mir1970, Mir19a, Mir19b-1, Mir20a, Mir218-2, Mir3083, Mir330, Mir377, Mir409,
Mir412, Mir451b, Mir467g, Mir496a, Mir497, Mir5103, Mir5113, Mir5118, Mir5125, Mir541, Mir599, Mir6349, Mir6357, Mir6375, Mir6376, Mir6379, Mir6405, Mir682, Mir703, Mir707, Mir711, Mir713, Mir721, Mir92-1, Mir96,
mmu-let-7b-3p, mmu-let-7b-5p, mmu-let-7c-2-3p, mmu-let-7c-5p, mmu-miR-100-3p, mmu-miR-100-5p, mmu-miR-103-1-5p, mmu-miR-103-3p, mmu-miR-125b-1-3p, mmu-miR-125b-5p, mmu-miR-147-3p, mmu-miR-147-5p, mmu-miR-154-3p, mmu-miR-154-5p, mmu-miR-155-3p, mmu-miR-155-5p, mmu-miR-17-3p, mmu-miR-17-5p, mmu-miR-183-3p, mmu-miR-183-5p, mmu-miR-187-3p, mmu-miR-187-5p, mmu-miR-18a-3p, mmu-miR-18a-5p, mmu-miR-195a-3p,
mmu-miR-195a-5p, mmu-miR-19a-3p, mmu-miR-19a-5p, mmu-miR-19b-1-5p, mmu-miR-19b-3p, mmu-miR-1a-2-5p, mmu-miR-1a-3p, mmu-miR-204-3p, mmu-miR-204-5p, mmu-miR-206-3p, mmu-miR-206-5p, mmu-miR-208a-3p, mmu-miR-208a-5p, mmu-miR-20a-3p, mmu-miR-20a-5p, mmu-miR-218-2-3p, mmu-miR-218-5p, mmu-miR-219-2-3p, mmu-miR-219-5p, mmu-miR-28a-3p, mmu-miR-28a-5p, mmu-miR-3070a-3p, mmu-miR-3070a-5p, mmu-miR-3070b-3p, mmu-miR-3070b-5p,
mmu-miR-3075-3p, mmu-miR-3075-5p, mmu-miR-3083-3p, mmu-miR-3083-5p, mmu-miR-3084-3p, mmu-miR-3093-3p, mmu-miR-3093-5p, mmu-miR-3094-3p, mmu-miR-3094-5p, mmu-miR-3107-3p, mmu-miR-3107-5p, mmu-miR-328-3p, mmu-miR-328-5p, mmu-miR-330-3p, mmu-miR-330-5p, mmu-miR-337-3p, mmu-miR-337-5p, mmu-miR-361-3p, mmu-miR-361-5p, mmu-miR-374c-3p, mmu-miR-374c-5p, mmu-miR-375-3p, mmu-miR-375-5p, mmu-miR-377-3p, mmu-miR-377-5p,
mmu-miR-409-3p, mmu-miR-409-5p, mmu-miR-412-3p, mmu-miR-412-5p, mmu-miR-449a-3p, mmu-miR-449a-5p, mmu-miR-449b, mmu-miR-449c-3p, mmu-miR-449c-5p, mmu-miR-470-3p, mmu-miR-470-5p, mmu-miR-486-3p, mmu-miR-486-5p, mmu-miR-496a-3p, mmu-miR-496a-5p, mmu-miR-497-3p, mmu-miR-497-5p, mmu-miR-5115, mmu-miR-540-3p, mmu-miR-540-5p, mmu-miR-541-3p, mmu-miR-541-5p, mmu-miR-665-3p, mmu-miR-665-5p, mmu-miR-680,
mmu-miR-802-3p, mmu-miR-802-5p, mmu-miR-874-3p, mmu-miR-874-5p, mmu-miR-875-3p, mmu-miR-875-5p, mmu-miR-9-3p, mmu-miR-9-5p, mmu-miR-92a-1-5p, mmu-miR-92a-3p, mmu-miR-96-3p, mmu-miR-96-5p, Mogs, Mpc1l, Mpped1, Mrgprf, Msn, Msx1, Myc, Myl1, N4bp3, Nanog, Ncf1, Ndc1, Neo1,
Nfat5, Nfatc1, Nfix, Nfkb1, Nfkb2, Nfkbia, Nfkbib, Nfkbid, Nfkbie, Nfkbiz, Nlk, Nmbr, Nmd3, Nol3, Nol4, Nos2, Nrep, Ntn1, Nudt3, Nup153, Nup62, Nxph1, Nxph4, Olfr13, Or10a3,
Or10a3n, Or13d1, Or2a25, Or2q1, Orai1, Patj, Pcdh12, Pde10a, Pdlim5, Pglyrp2, Phlda1, Phldb2, Pign, Pik3r5, Pim1, Plcl2, Polr2h, Ppara, Ppm1b, Ppp2r5c, Prodh2, Prr12, Prr5l, Prrt1, Ptma,
Qrich1, Rap2c, Raph1, Rara, Rbms1, Rc3h2, Rcn3, Rdh7, Rela, Relb, Rex1bd, Rgs16, Rhbdl2, Rhod, Ripk2, Rmi2, Rnf167, Rnpc3, Sbno2, Scaf1, Sdc4, Sec16b, Sema4c, Senp1, Septin11,
Septin8, Sh3d19, Sh3glb1, Shc1, Sin3a, Six4, Skor1, Slamf8, Slc13a2os, Slc1a2, Slc25a27, Slc2a4rg-ps, Slc2a6, Slc35a2, Slc38a1, Slc6a14, Slc7a10, Smarcd1, Sms, Sncg, Snord19, Snx20, Sox5, Sox6, Spata32,
Spats2, Spib, Spred2, Spsb4, Srebf2, Ssbp4, Stat6, Stau1, Stx11, Sumo2, Tango6, Tcea2, Tcf7l2, Tgfbr3l, Tiam2, Tlr2, Tlx1, Tlx3, Tmbim6, Tmem100, Tmem176b, Tmem74b, Tnf, Tnfrsf11a, Tnfrsf1b,
Tnfrsf9, Tnfsf15, Tor3a, Tox2, Traf7, Trim66, Trp53, Tubgcp4, Tut1, Uba52, Ube2h, Ube4b, Uck2, Vangl2, Vcan, Vmn1r218, Wac, Wnt5a, Wwtr1, Xpo7, Zbtb10, Zbtb46, Zfp428, Znrf1
